Transcription factor: POU3F3 (POU class 3 homeobox 3)
Species: Homo sapiens
Database: ChEA3 tissue library, muscle
Content: genes co-expressed with the factor in samples of this tissue

Co-expressed genes (300):
POU3F2 SP8 NOVA2 ZIC5 ZFHX3 BARHL2 CKMT1B EXO1 SPDYC HOXD13 MNX1 CRYGD NKX2-8 RP5-862P8.2 RPS2 CKMT1A FOXB2 NUP205 CDC7 RADX FANCI NKX2-4 SLC35B4 ZIC2 HMX2
NKX2-1 FOXG1 FANCD2 CDC25A RFC5 IRS4 PYGL NMU RP6-24A23.6 GPR180 LBR SFTA3 RBM11 FOXC1 GSG1L CDT1 NKX2-2 RNASEH2A PDX1 RNF138 PRDM13 DMBX1 CDC45 DLX4 MAP7D2
LRCH2 IQGAP3 GLA FANCA FOXB1 RP11-819M15.2 NCAPG2 NCAPD3 ALG6 CAMKV BLM USP1 RRP1B GFI1 RPS4X RFC3 RDM1 FEZF2 DTL CSNK1E PLAC1 MCM2 SLAIN1 ASF1B NUP133
GSTM3P1 RNF40 DHFR EEF2 SF3B3 HAUS6 TICRR AP000936.1 EN2 LRP11 TP73 MAD2L1 MAGEB2 ACAD11 HOXD10 CDC6 ELP1 AC004945.1 H2BW1 KLRG2 E2F2 NEMP1 BEX5 DCLRE1A CBY2
MZT1 NUP62CL PRC1 CARMIL3 AGK PARP1 TIMELESS ZBTB33 ZWINT STUM PCNA SFXN1 CALCB GLB1L2 RP11-746P2.3 GLUD1 HMGN2 SRSF1 NUP210 EME1 HDAC1 E2F6P4 UTF1 AC007919.18 RCCD1
CDK2 ERO1B NEIL3 SMIM45 ERCC6L RRM2P3 MAGT1 HMX1 RAD54L FMR1 PRSS30P CD19 MYBL2 HOXA5 HPRT1 FANCG MCM4 SYNGR4 NUP160 TMEM106C DIS3 RRM1 SCML2 RP11-390P2.2 GPRASP2
RECQL4 DARS2 ESPL1 GINS1 AARS1 FAM199X PMAIP1 GPRIN1 BRCA1 RPL4 MTA2 ANKRD34B FBXO5 KNTC1 NUP155 MCM10 DUSP9 SLC27A2 NUSAP1 FOXRED2 BORA GRID2IP MCM3 RAD51AP1 DSN1
HS3ST4 CNOT6 CCT4 LARGE2 BEND4 MSH6 RP11-98E6.1 EIF3D MYT1 DEPDC1 HELLS CBS VHL NKRF NCAPH LIG1 CCSAP POLD1 PRELID1P1 RUMY4 CRYGFP AC091654.7 DDX12P PAQR3 SNRPB
RFC2 CDK1 ZMYM1 EEF1G HMGN1 SRP9 CHD1L MIS18A MTCL3 PACC1 XPO1 INTS14 DONSON GRK6 RAB6D XRCC6 MAPK8IP2 PRPS2 BIRC5 HEY1 RPL36A RPL7A TUBA1B ZIC3 FIGNL1
KIF5A PHF6 CDCA5 CARNMT1 RFWD3 SMC1A PPP4C YARS1 FEN1 COCH SP9 TCF19 TROAP TOP2A INTS8 RBBP7 PKMYT1 NDC1 HMGN1P35 KIF11 RHBDL3 EPRS1 RP11-395C17.1 RP11-420B22.2 ARF1
HASPIN IARS1 CENPI VMA21 CHCHD4P5 NEK2 PPP1R8 RP11-599J14.2 CASP2 CKS1BP3 CENPU GALNT6 PHGDH CHTF18 CENPH SMC4 SCML1 RUMY2 POT1 GLO1 MAGEB18 EMX1 SEPTIN3 MCM5 MOSPD1
SUZ12 P2RX2 AD000091.3 PFKL POLA2 NAGA ESX1 HBQ1 RPL39 TASOR PRR14 WDHD1 DDX11 SPINK2 TMPO OTX1 RP11-22B23.1 HACD3 GART RPSA ATP6V1A MCM7 PRKDC RP11-423H2.1 GAPDHP55
